# cervical adenocarcinoma cell line

Organism: Homo sapiens
Source: Harmonizome dataset TISSUES Text-mining Tissue Protein Expression Evidence Scores
Set type: tissue
Association: protein-tissue associations from automated text-mining of biomedical literature
Measurement: association by text-mining

Genes (1642):
ABCB1, TOP1, ABCC1, PARP1, ABCG2, BAX, CASP3, UGCG, TP53, CCNB1, AKR1B1, ANXA5, KCP, IFNA1, TF, DHFR, HSPA4, UNG, CCR5, HCFC1, ABCC3, MAP3K20, OR2AG1, HNRNPC, HNRNPDL,
CASP9, EGFR, STK11, FOLR1, DUT, ALPP, NR3C1, JUN, H4C13, H4C16, ALPG, ALPL, H2AC20, H2AC18, H2AC19, MX2, PLK1, MGMT, HMGB3, H4C3, H4C2, H4C1, H4C6, H4C5, H4C4,
H4C12, H4C11, H4C9, H4C8, H4C15, H4C14, DNAH8, CDK1, CASP8, PRIM1, NPM1, TFRC, BCKDHB, DCK, MCM7, RNASEH2A, SP1, DHX8, C19orf48P, TCF3, IFNB1, CD4, SRSF2, WDR82, ACTG1,
GRSF1, CILK1, AURKB, GTF3C1, DNASE1L3, TOP3A, ACTB, PCNA, CDC25C, H1-5, ATP5F1A, MX1, CDK9, FOLR2, TNF, PHB2, EMD, BDP1, PDZD4, TAT, SRSF5, CENPB, CENPC, CCNT1, F2,
TNFSF10, PPP1R10P1, ABCB4, STAT1, SRSF1, CMPK1, CA9, FOS, PARG, PRKDC, RFC2, STX2, NFKBIA, BIRC5, BCL2, HSP90AA1, H3-3B, H3-3A, COIL, H3-7, H2BC9, H2BC5, NARS1, GTF2E1, RAC3,
RAC1, H2BC26, H2BC18, CT47A9, H2BC1, GTF2E2, CHEK1, MAPK14, WEE1, H2BC7, H2BC4, AKT1, TOMM20, STX1A, TOPBP1, YBX1, SOD2, CCN1, VPS37C, TERT, FTH1, HDAC9, RECQL, TSG101, MCM3,
TYMS, ST8SIA2, DNAJA1, GSTA4, ISG20, LIG4, CUL1, ALB, HSF1, NFIC, PLD2, FBXO11, PDCD6IP, CDKN1A, EIF4B, EIF2S1, ABCC4, INCENP, NFIX, TSPO, GOLIM4, IL1B, ITGA2, UBE2E3, OAS1,
RAD23B, HMGB2, GSTA1, GSTA3, UBTF, AGO2, GSTA2, STAT2, ESCO2, EZR, XRCC6, GTPBP4, CXCL8, OGG1, SIRT1, MMP10, PPP1R10, GLB1, BST2, H2AX, SLC7A5, PTGS2, LSM10, GJA1, CD55,
CXCR4, CD59, PAK2, EEF2, TFPT, TAB1, KRT18, SKP1, POU2F1, PKN1, RACK1, ACO1, HNF4A, MAPKAPK2, TUBA1A, GTF2B, PYM1, HIF1A, POLH, EIF4G1, MGAM, H2BC21, ECT2, AIFM1, LMAN2L,
CCDC112, PTBP1, PTPA, NEK3, GPR160, YY1, PEG10, CDC42, TOMM34, INS, BMF, IL6, BUB1B, XPO1, NUCLEOLIN, CDK2, MAPK13, MYC, HNRNPA1, ESR1, NUP153, CENPE, TMEM11, IL1A, H1-1,
SPACA5, RNASEL, GJB2, SRP72, ERCC4, NUMA1, FN1, RRM2, PSG3, PSIP1, PABPC1, FZD10, ISG15, MRC1, ENTREP3, GJC1, APEX1, H3C13, H3C14, H3C15, CRYAB, DNMT3B, HPRT1, ESYT1, MIR17,
S100P, BCL2L1, LGALS4, UBR5, TFAP2A, DNASE1L1, FBLL1, ARF6, MAPK11, JUND, RRM2B, NKRF, UBA3, HAMP, GOLGA4, RPL36, RAB1B, DDB1, FREM1, RPP38, FASLG, TGOLN2, RPA1, CDC25B, SNRNP70,
LIG1, EIF5A, DNASE1L2, MCM4, SRC, RNASE1, NEK2, CCL2, ATM, PPP1CC, KAT2B, CDA, EEA1, IMMT, RNPS1, NEK11, DDX19B, BUB1, HDAC1, TBP, TBK1, UPF1, CDC20, PVR, KALRN,
FRAT1, HFE, SRF, KHDRBS1, CSNK2A1, ZW10, CD46, NFIA, TXN, PSEN2, TOX3, EIF4E, VMP1, ERVW-1, XPA, REL, PUF60, ARF3, SLC2A1, NFIB, DDB2, XRCC5, KIF23, CSN1S1, TOP2B,
PTAFR, ABCB10, ENOX2, RTCA, PRKN, TOX, MAP4, CTCF, HSPA8, CREB1, HIPK3, WWOX, FRAT2, BRD4, RAP2B, TYMP, SAR1A, ESR2, PRDX5, MMP9, DEK, HELB, HNF1A, EIF2AK2, HINFP,
LMAN2, PPIC, PPP1R14A, RPA2, MTERF1, DNMT1, LIG3, RPP30, TAB3, TAF2, OPTN, ARHGEF2, SERPINA4, CALM2, CALM3, CALM1, BECN1, CARD17P, PCBP2, NCBP2, NDRG1, XPC, CRYGC, H2AZ2, CCND1,
FTL, FZD8, ALDH7A1, DNTT, DNAJB1, SLBP, MCM2, ARF1, CFAP20, ZNF143, H2AC8, H2AC4, RELA, IKBKB, POLI, POLA1, ELAVL1, EPS15, RNF26, DFFA, GJA8, NF1, HEXIM1, TAF8, H2AC14,
H2AC7, XIAP, H2AC12, SAT1, MACROH2A1, H2AJ, MACROH2A2, H2AC17, H2AB1, H2AB2, ABCC2, H2AC11, DPT, IL20RB, IFT122, CHMP4A, IFNA2, B4GALT6, CDKN2A, DNASE1, MAPK8, LMNA, ERCC5, HSPB1, CENPF,
KIF11, CDK7, TNFRSF10B, IDO1, MRE11, GSTP1, CTSD, STX1B, GAPDH, PDGFD, RNASEH1, SLC46A1, DCTN1, CDC25A, SKA2, CPSF1, CLSPN, POLRMT, MTF1, ANK1, PLSCR3, NUP107, RPP14, CPSF3, NDC80,
PPP1R1C, RPN1, TFAM, SSB, GTF2F1, NUP98, RAD51C, STK3, PDCL2, CDC6, MTOR, CASP6, FLT1, CPB1, IL20RA, RPS6, LAMP1, TCIM, RB1, UBE3A, FADD, NUF2, USF1, ATXN1, TNFRSF1A,
NUP214, MADD, NDUFC2, PAK1, GSTK1, HMGB1, TFB2M, UBE2S, RPP25, RAB11FIP1, DIABLO, U2AF2, TXNRD1, MRPS7, PML, HRAS, DAXX, RAN, GCNT4, RAD51, JAK2, CDK4, CYB5D2, CREBBP, MIS12,
LMNB2, CDC7, XRCC2, STN1, PTPN12, ATP7A, MPEG1, PCSK5, HRH1, BBOX1, GORASP2, MAP7, ATP5PO, MRGBP, HNRNPM, NONO, RPP40, MT2A, RPS6KA1, PGK1, B3GALT6, GTF3A, RRM1, AR, MYCBP,
RASSF5, CDT1, PFKM, ISCU, RPL28, AGA, RAB34, CASP2, RAE1, MAGOH, MDM2, BIRC2, WRNIP1, FOXM1, MAP2, NFKBIB, POR, FCHO2, ATAD2, ZHX2, KRT75, AHRR, GIPC3, MMUT, SLPI,
WRN, RAD17, CAT, RFC5, GABPB1, PTPN3, PLEK, RALA, GJB3, PRMT1, M6PR, GJA4, SUMO3, MAGOHB, KAT5, PRMT5, FZD1, ATF6, POU2F2, CALR, IRF1, RPS26, GJA5, HNRNPF, B3GALT1,
UBE2H, METTL1, BUB3, SGO1, TMF1, SKA1, MCFD2, RFC3, GRIP1, MTRF1L, ATG2A, SNORA29, EIF2S2, SP6, VPS28, CHMP6, NEURL1, VPS4B, GCNT1, HNRNPK, CLASP2, STK26, ATG5, CIITA, GOT2,
CANX, ERAL1, INO80B, DNAJC6, MAP2K6, DHX36, SMN2, PNPT1, RFC4, GJB1, LPO, TOPORS, SUMO2, GCNT2, SCGB2A2, TERF1, EED, FOLR3, NUP62, SERGEF, SRPK1, HNRNPD, NASP, IGBP1, TOMM7,
ACER2, MND1, BSG, AKAP8, SSBP1, RO60, NCOA1, SFPQ, TMPRSS11D, HLA-DMA, RBBP5, UBE2K, ATP7B, AUNIP, XRN1, TACC3, AP2M1, MTPAP, TPX2, MVP, CETN2, RARS1, STX5, SUPT5H, MFN1,
HABP4, SMUG1, CCNB2, GOT1, IL22RA1, MAPT, EGR1, TUBB2A, PTPN11, NOAZFP, TRIM21, OR6C2, DCTN2, LETM1, GPX1, CBX5, TRIM6, CCL17, RAB21, C8G, AHCTF1, KPNA2, USF2, P4HB, DCP2,
TGFA, MGAT3, ZNF10, NAMPT, PTPRD, MYO5B, MRPS12, DAP, CSNK2B, PFKFB3, BIRC3, ZNF76, PAIP2, XRCC4, RAB6A, RHOB, AP1M2, TFB1M, ZWINT, GMNN, SRP9P1, SRP9, SPC25, TENT4A, UCK1,
TDG, HBG2, REV1, NUP133, IFT57, CDKN1B, HMGN2, TPM2, UCKL1, UBE2D1, SRSF3, CDC45, CYCS, SQSTM1, TIAL1, DECR1, EHD1, PCBP1, POP4, STAT3, RPL5, SCAMP3, RAB5A, MCM10, CNOT1,
XRCC1, CAV1, MFN2, CHAF1A, DDX23, RFC1, PPP1R15A, CNTLN, PRC1, PAK5, ILF3, ISCA1, GJD2, DHCR24, IGHV3-30, HBB, SPC24, DICER1, NIBAN2, ABCA7, HSF2, DROSHA, NTHL1, THRA, PKN2,
FZD9, COG4, GJA3, LMNB1, PACS1, HNRNPU, RTN3, CAPRIN1, FURIN, ETS1, G0S2, CENPH, ZNF79, GART, PLK2, TRRAP, UNK, GLRX2, ELP3, KIF4A, VCL, HECTD3, TMEM192, TUBB, MCRS1,
BCL2L11, PRKD1, BANF1, RBBP4, DNM2, OS9, RAB11FIP3, GJC2, FANCD2, NEK8, OSCP1, CFTR, ITPKB, ESRRA, SLCO2A1, CDSN, CENPS, ADAR, GOLPH3, CXADR, JAK1, CMTM1, HTT, GJC3, ERCC1,
OSBPL2, CCNH, BAK1, LCK, IGF2R, PGR, SNRPA, EEF1G, REPIN1, RPL13A, SET, TRIM24, TNPO2, PLG, ENOX1, NGDN, MICU1, TEN1, DNASE2, MANF, SPATA13, GEMIN8, RANBP2, SP100, MGAT5,
ERBB2, STX6, RAD50, EEF2K, TPPP3, NEK4, SRSF9, CAMKK2, CPSF6, FANCI, PLIN3, PCGF5, AHR, LGALS3BP, OGT, SERPINB1, POP5, MED23, ASF1A, NUP160, PTEN, APAF1, PLAU, OR5AC2, RANBP1,
SLC25A6, UBE2D2, DDIT3, STRAP, DBF4, APOBEC3G, KATNB1, CYFIP1, TRIM5, MAP3K5, HEXIM2, TIAM2, PEX3, KLK15, DTL, DNASE2B, WASF1, GOLGA3, HDAC2, HBE1, HDAC3, GLRX, NFKB2, PXN, DYRK3,
GJB6, WDHD1, ERCC2, DPM1, YWHAB, RAB22A, PSKH1, BRCA1, CTRL, EBNA1BP2, RRAGD, DLGAP5, GOLGA2, CASP8AP2, DTYMK, E2F1, TAF1L, CCDC154, FLNB, GTPBP10, GJB7, HMGN4, RGPD8, H2BC3, FIRRM,
CCDC124, YIPF3, PRPF19, IRF3, GNL3L, IRF9, QARS, MAPK9, NIN, IFI35, SNX1, BLCAP, CDCA8, KARS1, GIPC2, ARHGAP18, CRYAA, UPF2, NLRP4, FXYD4, RPL7, USP15, VPS4A, MARCHF5, ALPI,
COPS5, TFG, CTTN, RAB11A, ADARB1, RAD9A, MYO10, DBR1, SELENBP1, ATG9B, LARP7, MORF4, RIN3, HSPD1, HNF1B, SRSF12, SNX30, MEPCE, EIF3L, NOL10, UTP18, FAM169A, CMTR1, PLCXD2, MCUR1,
MAPK3, CASP7, FZD4, MTFP1, CHD6, ENDOG, CBX3, POLD1, CEACAM3, SMG6, APBA3, URM1, STX16, TBC1D16, LARP4, IFTAP, GEMIN4, ANXA2, CASP10, HBZ, MPG, DIO1, PRPF18, MYB, LDLR,
G6PD, RAB5C, CBS, PCNT, CAMSAP3, EQTN, MAP1LC3B, TXN2, UTP4, PPIA, PSPC1, AURKC, RPL26L1, RAB11FIP2, ZMYM4, CEACAM1, DIO3, COG8, LAMB3, DAP3, VCP, AK7, USP9X, EIF5, DDX50,
MCM5, C3orf52, STRA13, SERPINB10, RFX1, SLCO1B1, SVIL, KIF2C, KPNB1, DNM1, ZWILCH, SMARCA4, NTPCR, ACAP1, UBE2G2, EXOSC2, TPPP, CLASP1, PRDX1, SEPTIN11, FAM174C, RCC1, TBC1D15, PCYT1B, ARL3,
ZXDA, CARM1, SIK3, XBP1, RRAGC, AGO1, MYBL2, CLIP1, TAF11, MAPKAPK5, TK1, DENR, SNRNP200, HARS1, MIR130B, CDKL3, TRERF1, ASF1B, FBXW10, AFF4, EIF2AK3, POLDIP3, LMAN1, TCN2, HDAC6,
AURKA, ENY2, FBXO28, RNASET2, ASGR2, VDAC1, NEIL1, SIX3, NEK6, MIRLET7E, DAPK3, RUVBL2, CELA3A, COQ4, GSN, TRADD, NECTIN1, NUDT5, RRP36, RTCB, RIN1, SNRPD1, CHMP4B, DYRK2, CBL,
ZFC3H1, SPNS1, ATG9A, ARF5, ASGR1, NRM, CKAP5, CTSB, MAP2K4, CELA1, TRMT10C, NKX2-1, DBT, CENPA, NUBP2, COG7, DSE, UBE2E1, GEMIN5, LIMK1, TPR, SBDS, KIF20A, SPATA12, PARPBP,
MIR214, BIRC7, EML3, TENT4B, PTTG1, GRB2, COG6, TICAM2, ABCA3, RILP, MRPL1, MARS1, NCAPG2, CCDC69, SAFB, EIF4EBP1, TJP1, GPR132, DNAJC11, HLA-B, PARN, HNRNPUL1, SRSF8, IWS1, SDC4,
E4F1, MCF2, FBXL16, OAS2, ABCE1, E2F6, HSPA14, ZBTB17, ETV4, MYO5A, NOLC1, HMOX1, SSNA1, TNPO1, CAMKMT, INPPL1, PLCXD1, MAP7D3, KRAS, LY6G5B, EP400, STARD13, CCZ1B, CCZ1, ANKRD13A,
CCND3, SNX2, SLC22A3, DDX6, SLC7A10, GGA2, RPS2, MCU, TSNAX, CCDC88A, RACGAP1, MACROD1, RECQL4, PLEKHG6, RAB31, HNMT, ARHGAP1, TYK2, HSP90B1, ACP3, METTL3, MTERF2, HNRNPA2B1, SERPINB2, PSME3,
EIF2AK1, RNF186, TRIM62, UBXN4, NME1-NME2, ACAP2, APOB, IL1R1, LGALS7, CREG2, SCYL2, DHX16, SKP2, ALLC, SRP54, MECR, FUCA2, TAMALIN, SEPTIN5, RPS3, HNRNPL, TESK1, DPF2, PRKACB, KRT13,
IRF2, SMARCA5, TNFAIP8, NFE2, ZXDC, OAS3, TMTC3, KDM3A, DEFB4A, MSH2, SLC6A4, PDS5A, CELF1, DDX53, IL2, DIS3, TRIP6, SMN1, SCX, REEP4, VILL, HINT3, TRAPPC8, TARBP2, SLC5A5,
ADH1B, TIA1, RHOQ, ACSL4, IGF1, SLC44A5, CHP2, SLC7A8, CHMP7, LBR, AKAP8L, SEPTIN9, TGM6, TMEM87B, TMEM132A, LEMD3, PITPNM1, WNT10B, NEK7, OLFML1, UHRF1, PLS3, EIF4H, CUX1, AK3,
CD320, IPMK, ZNF764, SENP6, CDK6, PBK, VDR, RPL12, EML1, MYH9, SAMD8, TAF1, CDC14A, SAP18, UBE2C, TNFAIP1, MATR3, RPL7P32, VASP, RPL26, PSMD14, ELANE, GZMB, LYZ, FCHO1,
DYNLL1, ZBTB14, RP2, HSPE1, VDAC2, ZC3H15, CHCHD10, STX8, CCNA1, ACOT7, MYBBP1A, TXNDC11, CENPV, GGA1, MIF4GD, FKBP4, FXN, LATS1, MBD5, MIR21, PIP4P1, ARL17B, NBR2, PRB3, COG1,
SH2D3A, CD44, NFAT5, CEP104, TLR2, SLCO4A1, CCNT2, ING2, DIO2, POLL, ENGASE, PDE4C, COX15, SPATA8, ADA, FBXW5, CAST, TRAPPC2, ATP2C1, ATF4, SETDB1, ADCY2, EBF1, HNRNPR, TP53BP2,
CDH1, ATXN10, CDK8, BAG3, NOP10, NDUFA13, GLE1, RPL7A, CUTA, RPS6KB1, ICAM1, CLPB, ALOX5, LPA, SULT1A2, IPO7, CDK5, BAG4, PRMT7, GADD45A, RPS25, FXYD1, CDC27, CAND1, CFL1,
BBS9, SEC31A, SLCO1C1, DDX47, FAAP24, XRCC3, TNFAIP3, FSCN1, ZC3HC1, MTRFR, SON, DNAI4, TASOR2, AARS1, SERPINB6, SRCAP, RBX1, SHOC2, ESPL1, HTR1A, ENOPH1, JRK, SREBF2, HSP90AB1, WDR5,
ATIC, TGM2, ATF5, AMFR, NME2, HPD, ANLN, CUL4A, CCNA2, WARS1, MMP15, IGFBPL1, RPL14, KLF14, RPS16, YWHAE, CRYGA, ORM1, WDR46, GALNT3, IMPDH2, RIOK2, TIPIN, ALK, HPS3,
POLE4, PLEKHB1, SLC71A1, RAB40AL, ATP6V0C, PPP1R12A, MEF2D, GAK, CDH2, CCNO, RAB20, TSPYL2, EXOSC4, TRAF1, CTIF, HUS1, MBOAT7, ANXA1, KAT2A, RNF167, RAB4A, RPS29, WDR6, HDAC4, CALML6,
POLR2A, WDR44, ATG4C, MOB2, SNX31, SDHAF2, FOSL1, SEPTIN12, SNAPC2, LTF, CBLL1, CLCN3, NEXN, GGCT, LAMP2, CCL7, VPS25, SRPK2, NIM1K, UBE2L3, CFAP91, UMOD, VCPIP1, RASSF1, SGK1,
PRPF8, WASHC2C, RC3H2, YIF1A, NUDCD3, TLR3, SRRM1, RBMS2, NCAPD2, NUP155, STAG2, AGTPBP1, CAMLG, SCGB1A1, BAG1, FZD3, MAZ, CTSS, NPLOC4, RNF148, COX5B, NCOA3, OR4C6, VPS35, RAVER2,
CDR1, AKIP1, HLA-A, C19orf33, RGPD3, PICALM, KIF18A, TMEM200C, RTN4, TMEM200A, NOP53, ACKR1, ODC1, REST, CDR2, PIDD1, LYVE1, ORAI1, RBMY1B, MEF2A, SLC15A1, RPF2, ARHGEF1, RRP1B, TESK2,
ZNF146, CTF1, H1-10, RBM28, ANXA11, SURF2, PEAR1, CERT1, LIN28B, RAB40B, EDEM1, STIP1, RIGI, STRADA, NUP188, PCID2, CCL19, TTLL4, MAGEA3, MAFF, NUDCD1, RAB11FIP4, ACO2, UBE2N, ATF6B,
NAP1L4, IPO9, POLR2L, NOTCH1, ASAP1, C1QBP, HLTF, RPL35A, UPRT, NUP205, MAPK1, TRAV38-2DV8, SLC29A2, AKTIP, MICA, SNU13, SLC35H1, NEDD4, STAT5B, TRAPPC2L, ENTR1, RIPK1, OPLAH, SRPRA, TXNL1,
NR2F1, DERL1, MCM6, USE1, RBM23, CAVIN1, ALKBH7, TARBP1, BRWD1, SHC2, TYR, IFNAR2, OSBP, DIS3L, CIAO3, ATF7, PDE3A, ALKBH5, PLCXD3, PEX5, CUL2, RANGAP1, DHX15, RPL37, HECW2,
ATF1, SLC7A1, PIK3CA, SLC1A5, CSTF2, CPSF2, THAP12, ETS2, LONP2, ATG3, PLEKHA3, ITPKA, MARCHF8, MYL12A, DCAF13, HSPA5, E2F5, ZKSCAN4, SEC16A, CYTH1, GADD45B, RBSN, RPS17, MCAT, TTF1,
ZNF347, UTP15, RNMT, STON1-GTF2A1L, LYN, EIF4A3, LPCAT4, PRR11, HIP1, SPTB, IDH2, SPAG7, CLK2, DDX39A, RNGTT, TNRC6A, NEU3
